GO term: associative learning
Species: Drosophila melanogaster
Database: Gene Ontology annotations
Description: Learning by associating a stimulus (the cause) with a particular outcome (the effect).
Identifier: GO:0008306
Synonyms: classical conditioning; conditional learning; conditional response; Pavlovian conditioning
Parent terms: is a learning
Child terms with annotated genes: conditioned taste aversion (3); olfactory learning (38); visual learning (3)
Aspect: biological process
Evidence codes: IDA direct assay; IMP mutant phenotype; TAS traceable author statement

Genes annotated directly (16):
- AdoR (Adenosine receptor): involved in, IMP PMID:20371825
- dnc (dunce): involved in, IMP PMID:10970024
- Dop1R1 (Dopamine 1-like receptor 1): involved in, IMP PMID:17634358; IMP PMID:18674913
- DopEcR (Dopamine/Ecdysteroid receptor): involved in, IMP PMID:24130506
- drk (downstream of receptor kinase): involved in, IMP PMID:19244537
- eas (easily shocked): involved in, TAS PMID:11741030
- Ent2 (Equilibrative nucleoside transporter 2): involved in, IMP PMID:10970024; IMP PMID:20371825
- Fmr1 (Fragile X messenger ribonucleoprotein 1): involved in, IMP PMID:22993428
- Nmdar1 (NMDA receptor 1): involved in, IDA PMID:20015341
- Nrx-1 (Neurexin 1): involved in, IDA PMID:17498701
- Psn (Presenilin): involved in, IMP PMID:20631179
- rut (rutabaga): involved in, IMP PMID:10970024; IDA PMID:20015341
- S6kII (Ribosomal protein S6 kinase II): involved in, IMP PMID:15525759
- Sap47 (Synapse-associated protein 47kD): involved in, IMP PMID:21368063
- Shal (Shaker cognate l): involved in, IMP PMID:25774758
- Syn (Synapsin): involved in, IMP PMID:21518740

Further genes annotated to more specific terms (32):
Adf1, amn, Blos1, chico, drl, Dysb, Egfr, Fas2, futsch, Gad1, gish, Krn, mbm, mir-276a, mnb, Nf1, Orc3, osk, Pka-C1, Pka-R1, Pka-R2, Pp1-87B, PQBP1, prt, rg,
rsh, sgg, shi, spi, sra, trp, vn
